# negative regulation of short-term synaptic potentiation

Organism: Mus musculus
Source: Gene Ontology annotations
Aspect: biological process
Evidence codes: IMP mutant phenotype

Any process that stops, prevents or reduces the frequency, rate or extent of short-term synaptic potentiation.

Genes annotated directly (1):
- Prrt2 (proline-rich transmembrane protein 2): involved in, IMP PMID:29056747

Identifier: GO:1905513
Synonyms: down regulation of short-term synaptic potentiation; down regulation of synaptic facilitation; down-regulation of short-term synaptic potentiation; down-regulation of synaptic facilitation; downregulation of short-term synaptic potentiation; downregulation of synaptic facilitation
Parent terms: is a negative regulation of biological process; is a regulation of short-term synaptic potentiation
Regulates: negatively regulates short-term synaptic potentiation
